Organism: Bos taurus
Source: Gene Ontology annotations
Aspect: biological process
Further genes annotated only to more specific terms: 365
Evidence codes: IBA biological aspect of ancestor; IEA electronic annotation; ISS sequence or structural similarity

Genes annotated directly (4):
- CXCR4 (C-X-C motif chemokine receptor 4): involved in, IEA; ISS
- IFIT2 (interferon induced protein with tetratricopeptide repeats 2): involved in, IBA
- LOC100139670 (interferon-induced protein with tetratricopeptide repeats 1): involved in, IBA
- MME (membrane metalloendopeptidase): involved in, ISS; IEA

Genes annotated directly: involved in, IEA (24):
CCR1, CCR2, CCR3, CCR4, CCR5, CCR8, CDK9, CSF1R, CSF3, CX3CR1, FOXH1, HAX1, HCLS1, LEF1, NFAT5, NFKBIA, NFKBIZ, PID1, POU4F1, POU4F2, RHOA, STAT3, TRAF3IP2, TRAF6

GO term: cellular response to cytokine stimulus
Any process that results in a change in state or activity of a cell (in terms of movement, secretion, enzyme production, gene expression, etc.) as a result of a cytokine stimulus.
Identifier: GO:0071345
Parent terms: is a response to cytokine
Child terms with annotated genes: cytokine-mediated signaling pathway (293); cellular response to interferon-alpha (2); cellular response to interferon-beta (7); cellular response to interleukin-13 (5); cellular response to macrophage colony-stimulating factor stimulus (4); cellular response to interleukin-3 (2); cellular response to erythropoietin (6); cellular response to stem cell factor stimulus (2); cellular response to type II interferon (25); cellular response to interleukin-1 (38); cellular response to interleukin-11 (1); cellular response to interleukin-12 (7); cellular response to interleukin-15 (7); cellular response to interleukin-18 (4); cellular response to interleukin-2 (6); cellular response to interleukin-4 (9); cellular response to interleukin-6 (16); cellular response to interleukin-9 (4); cellular response to tumor necrosis factor (69); cellular response to type I interferon (45); cellular response to type III interferon (1); cellular response to granulocyte macrophage colony-stimulating factor stimulus (6); cellular response to interleukin-17 (13); cellular response to interleukin-8 (5); cellular response to interleukin-7 (5); cellular response to leukemia inhibitory factor (9); cellular response to chemokine (70)
